Organism: Danio rerio
Source: Gene Ontology annotations
Aspect: biological process
Evidence codes: IEA electronic annotation; IGI genetic interaction

Genes annotated directly (2):
- mfsd12a (major facilitator superfamily domain containing 12a): acts upstream of or within, IGI with ZFIN:ZDB-GENO-220502-9, ZFIN:ZDB-MRPHLNO-250103-1 PMID:38545650
- slc7a11 (solute carrier family 7 member 11): involved in, IEA

GO term: L-cystine transport
The directed movement of L-cystine (also known as dicysteine) into, out of or within a cell, or between cells, by means of some agent such as a transporter or pore.
Identifier: GO:0015811
Parent terms: is a sulfur amino acid transport; is a neutral amino acid transport; is a L-amino acid transport; is a modified amino acid transport
